BCAS4 (Homo sapiens): relations recorded in MSigDB transcription factor motif sets

BCAS4 has its expression controlled by MYOD1; NF1; NHLH1; TCF3.